PMC1193534__F1
Homo sapiens, Harmonizome dataset PFOCR Pathway Figure Associations 2023

Comparative Genomics of Natural Killer Cell Receptor Gene Clusters (Pathway Figure Optical Character Recognition, )

Study: PMC1193534
Link: https://pfocr.wikipathways.org/figures/PMC1193534__F1.html
Set type: pathway

Genes (13):
DAG1 LAT KIR2DL1 SHC1 GRB2 SRC PTPN6 AKT1 PTEN LCP2 ITPKB CD4 VAV1
